# meiotic spindle assembly checkpoint signaling

Organism: Drosophila melanogaster
Source: Gene Ontology annotations
Aspect: biological process
Evidence codes: IBA biological aspect of ancestor; IMP mutant phenotype

A signal transduction process that contributes to a meiotic spindle assembly checkpoint, that delays the metaphase/anaphase transition of a meiotic cell cycle until the spindle is correctly assembled and chromosomes are attached to the spindle.

Genes annotated directly (1):
- Mps1 (Monopolar spindle 1): involved in, IMP PMID:17630834; IBA

Identifier: GO:0033316
Synonyms: meiotic spindle assembly checkpoint; signal transduction involved in meiotic spindle assembly checkpoint
Parent terms: is a meiotic spindle checkpoint signaling; is a spindle assembly checkpoint signaling
